Disease: familial hyperinsulinemic hypoglycemia 7
Species: Homo sapiens
Database: Alliance of Genome Resources disease annotations
Description: A hyperinsulinemic hypoglycemia characterized by autosomal dominant inheritance of postexercise hypoglycemia with marked hyperinsulinism that has material basis in mutation in the SLC16A1 gene on chromosome 1p13.2.
Identifier: DOID:0070214
Synonyms: EIHI; exercise-induced hyperinsulinemic hypoglycemia; exercise-induced hyperinsulinism; HHF7; hyperinsulinism due to monocarboxylate transporter 1 deficiency; hyperinsulinism due to SLC16A1 deficiency
Parent terms: is a autosomal dominant disease; is a hyperinsulinemic hypoglycemia
Evidence codes: IAGP association of genotype and phenotype; IEA electronic annotation

Associated genes (2):
- SLC16A1 (solute carrier family 16 member 1): implicated, IAGP
- CTNS (cystinosin, lysosomal cystine transporter): implicated via orthology, IEA based on ERS1 (Sce)
